Set: ELL
Species: Homo sapiens
Database: Harmonizome dataset Pathway Commons Protein-Protein Interactions
Description: elongation factor RNA polymerase II.  (NCBI Entrez Gene Database, 8178)
Link: http://www.ncbi.nlm.nih.gov/gene/8178
Set type: interacting protein
Association: protein-protein associations from low-throughput or high-throughput protein-protein interaction data
Measurement: association by data aggregation

Genes (92):
SNF8, TBP, KRT85, TAF5, MED11, MED26, HNF4A, ANXA1, TAF10, HNRNPU, TAF3, ZHX1, EAF2, CCNT1, CDK19, MED20, MED16, UBC, CCNC, CDK9, MED28, CKB, PKLR, TAF9, EAF1,
ANKFY1, SIRT2, KRT4, MED13, TAF7, POLR2G, MED1, MTOR, TAF15, TFPT, POLR2J, TAF2, CDK8, MED6, POLR2E, MED12, MED17, MCM2, POLR2L, KMT2A, MED13L, TAF4, MED10, MED19, MYC,
MED8, TAF4B, MED31, TAF1, MED27, MED9, KIF5B, POLR2H, NRF1, MED14, TAF13, PPP1CA, POLR2B, TAF6, CCNT2, MED4, ELL2, MED23, USPL1, POLR2K, POLR2I, MED15, MED18, MLLT3, PIP,
AFF1, MLLT1, MED7, AFF4, POLR2F, PGD, MED21, MED25, MED29, TAF11, POLR2C, POLR2D, TAF8, TP53, POLR2A, MAX, ELL3
